# thiamine-responsive megaloblastic anemia syndrome

Organism: Rattus norvegicus
Source: Rat Genome Database disease ontology annotations
Evidence codes: ISO sequence orthology; ISS sequence or structural similarity

A syndrome that is characterized by megaloblastic anemia, non-type I diabetes mellitus, and sensorineural deafness where the anemia and sometimes diabetes is repsonsive to high doses of thiamine, and that has material basis in homozygous mutation in the solute carrier family 19 member 2 (SLC19A2) gene on chromosome 1q24.

Genes annotated directly (1):
- Slc19a2 (solute carrier family 19 member 2): ISO from CTD; ISO from OMIM; ISO from ClinVar PMID:10391221; 1 more

Identifier: DOID:0090117
Synonyms: Abboud syndrome; Rogers syndrome; SLC19A2-RELATED CONDITION; thiamine metabolism dysfunction syndrome 1; thiamine metabolism dysfunction syndrome 1 (megaloblastic anemia, diabetes mellitus, and deafness type); thiamine-responsive anaemia syndrome
Parent terms: is a autosomal recessive disease; is a thiamine deficiency disease; is a sensorineural hearing loss; is a megaloblastic anemia; is a syndrome; is a diabetes mellitus
